Organism: Sus scrofa
Source: Gene Ontology annotations
Aspect: biological process
Evidence codes: IEA electronic annotation

Genes annotated directly (1):
- FURIN (furin, paired basic amino acid cleaving enzyme): involved in, IEA

GO term: negative regulation of low-density lipoprotein particle receptor catabolic process
Any process that stops, prevents, or reduces the frequency, rate or extent of the chemical reactions and pathways resulting in the breakdown of low-density lipoprotein receptors.
Identifier: GO:0032804
Synonyms: down regulation of low-density lipoprotein receptor catabolic process; down-regulation of low-density lipoprotein receptor catabolic process; downregulation of low-density lipoprotein receptor catabolic process; negative regulation of low-density lipoprotein receptor breakdown; negative regulation of low-density lipoprotein receptor catabolic process; negative regulation of low-density lipoprotein receptor catabolism
Parent terms: is a regulation of low-density lipoprotein particle receptor catabolic process; is a negative regulation of protein catabolic process; is a negative regulation of receptor catabolic process
Regulates: negatively regulates low-density lipoprotein particle receptor catabolic process
